telomere maintenance
Schizosaccharomyces pombe, Gene Ontology annotations

Any process that contributes to the maintenance of proper telomeric length and structure by affecting and monitoring the activity of telomeric proteins, the length of telomeric DNA and the replication and repair of the DNA. These processes includes those that shorten, lengthen, replicate and repair the telomeric DNA sequences.

Identifier: GO:0000723
Parent terms: is a DNA metabolic process; is a telomere organization
Child terms with annotated genes: telomere maintenance via recombination (5); telomere maintenance via telomere lengthening (11); telomere capping (8); telomere maintenance in response to DNA damage (2)
Aspect: biological process
Evidence codes: EXP inferred from experiment; IBA biological aspect of ancestor; IDA direct assay; IEA electronic annotation; IGI genetic interaction; IMP mutant phenotype; ISO sequence orthology; NAS non-traceable author statement; TAS traceable author statement

Genes annotated directly (36):
- bmc1 (Bin3 family regulator): involved in, IDA PMID:35277511
- bqt4 (integral nuclear inner membrane protein Bqt4): involved in, EXP (happens during cell quiescence) PMID:31980821
- ccq1 (shelterin complex HEAT repeat subunit Ccq1): involved in, IMP PMID:15546621; IMP PMID:25330395
- dna2 (DNA replication endonuclease-helicase Dna2): involved in, IGI with taz1 PMID:15485922
- elg1 (DNA replication factor C complex subunit Elg1): involved in, ISO
- exo1 (exonuclease I Exo1): involved in, TAS PMID:15474417
- hus1 (checkpoint clamp complex protein Hus1): involved in, IMP PMID:12196391; IBA
- mre11 (Mre11 nuclease): involved in, IGI with taz1 PMID:12861005; IBA
- nbs1 (Mre11 complex BRCT domain subunit Nbs1): involved in, IDA PMID:12944481; IDA PMID:12944482; IMP PMID:12944482
- pfh1 (DNA repair and recombination protein): involved in, IMP PMID:12058079; IEA; IBA
- pku70 (Ku domain protein Pku70): involved in, IMP PMID:11029034; IEA; IBA
- pku80 (Ku domain protein Pku80): involved in, IMP PMID:12424244; IMP PMID:12930956; IEA; IBA
- pmt3 (small ubiquitin-like modifier pmt3): involved in, IMP PMID:10567589
- pof3 (F-box protein Pof3): involved in, IMP PMID:11809834
- pot1 (shelterin complex subunit Pot1): involved in, IMP PMID:11349150; IEA
- poz1 (protein Poz1): involved in, IMP PMID:25330395
- rad1 (checkpoint clamp complex protein Rad1): involved in, IMP PMID:12196391
- rad17 (RFC-like checkpoint protein Rad17): involved in, IMP PMID:12196391
- rad26 (ATR checkpoint kinase regulatory subunit Rad26): involved in, IMP PMID:12196391; IGI with nbs1 PMID:20140190
- rad3 (ATR checkpoint kinase Rad3): involved in, IMP PMID:12196391; IGI with nbs1 PMID:20140190; IBA
- rad50 (DNA repair protein Rad50): involved in, IGI with taz1 PMID:12861005; IEA
- rad51 (RecA family recombinase RAD51): involved in, IGI with pku80 PMID:12930956; IEA
- rad52 (DNA recombination mediator Rad52 (previously Rad22)): involved in, IGI with pku80 PMID:12930956; IBA
- rad9 (checkpoint clamp complex protein Rad9): involved in, IMP PMID:12196391
- rap1 (telomere-binding protein Rap1): involved in, IGI with taz1 PMID:11676924; IEA
- rif1 (telomere length regulator Rif1): involved in, IMP PMID:11676925; IBA
- rti1 (DNA repair and recombination protein): involved in, IBA
- ssb1 (DNA replication factor A subunit Ssb1): involved in, IMP PMID:14654689; NAS PMID:16921379; IGI with taz1 PMID:17429064; IMP PMID:17429064
- ssb2 (single-stranded DNA-binding protein Ssb2): involved in, NAS PMID:16921379
- ssb3 (DNA replication factor A subunit Ssb3): involved in, NAS PMID:16921379
- stn1 (telomere cap complex subunit Stn1): involved in, IMP PMID:29774234
- taz1 (telomere length regulator): involved in, IGI with rap1 PMID:11676924; IMP PMID:9034194
- tbf1 (DNA-binding factor Trf1): involved in, IMP PMID:17977837
- tel1 (ATM checkpoint kinase): involved in, IGI with rad26 PMID:12196391; IGI with rad3 PMID:12196391; IBA
- tpz1 (telomere-protecting protein): involved in, IMP PMID:25330395; IEA
- trt1 (telomerase reverse transcriptase Trt1): involved in, IMP PMID:11029034; IMP PMID:27253066; IEA

Shown not to apply (1):
- rik1 (CLRC ubiquitin ligase complex WD repeat protein Rik1): involved in, IMP PMID:15197176

Complexes and other annotated entities (1):
- Replication protein A complex: involved in, NAS PMID:16921379

Further genes annotated to more specific terms (7):
- tlh2 (RecQ type DNA helicase Tlh1)
- ten1 (telomere cap complex subunit Ten1)
- gar1 (H/ACA snoRNP pseudouridylase subunit Gar1)
- est1 (telomerase regulator Est1)
- tlh1 (RecQ type DNA helicase)
- gnr1 (heterotrimeric G protein beta subunit Gnr1)
- pof8 (LARP7 family RNA-binding protein Pof8/Lar7)
